microRNA set: corticotropin-releasing hormone activity (GO:0017045)
Species: Homo sapiens
Database: miEAA, GO Annotations indirect mature

microRNAs (1):
hsa-miR-142-3p
